# protein localization to Golgi apparatus

Organism: Candidozyma auris
Source: Gene Ontology annotations
Aspect: biological process
Evidence codes: IEA electronic annotation

A process in which a protein is transported to, or maintained in, a location within the Golgi apparatus.

Genes annotated directly (1):
- B9J08_002182: acts upstream of or within, IEA

Identifier: GO:0034067
Synonyms: protein localisation in Golgi apparatus; protein localization in Golgi apparatus
Parent terms: is a protein localization to organelle
